CREB1 human tf ARCHS4 coexpression
Homo sapiens, Enrichr library ARCHS4 TFs Coexp

Set type: genes whose expression correlates most with the named gene across public RNA-seq samples
Resource: http://amp.pharm.mssm.edu/archs4

Genes (299):
ABI2, AC004019.10, ACAP2, AFF2, AGO4, AGTPBP1, AKAP13, AKAP9, ANKRD12, ANKRD44, AP000769.1, APAF1, ARHGAP11B, ARID1B, ARID2, ARID4A, ARID4B, ARMH4, ATAD2B, ATM, ATOSA, ATRX, BARD1, BAZ2B, BMS1P1,
BMS1P2, BOD1L1, BPHL, BPTF, BRAF, BTF3L4, C21orf91, C5orf22, CALM2, CAPN6, CASP8AP2, CBX5, CCDC66, CCDC88A, CCND2, CCNT2, CDH2, CEP350, CEP57, CEP78, CEP97, CHD7, CHD9, CHORDC1, CLEC2D,
CLK1, CRLF3, CSRNP3, CXorf38, DBR1, DCAF16, DCP2, DDX3P1, DDX5, DDX6, DICER1, DPYSL2, DYNAP, ENAH, EPC1, EPHA4, ERV3-1, ESCO1, EXTL2, FAM117B, FBXL20, FGFR1OP2, FNBP1L, FRYL, FUBP1,
FZD3, G2E3, GALR1, GCA, GLB1L3, GLUD1P2, GNG2, GOLGA5P1, GPAA1P2, GPCPD1, GPR141, GSTA4, H3-3A, HAPSTR1, HDAC2, HEATR4, HERC4, HMGB1P17, HNRNPDL, HSP90AB2P, IFT81, IL17RD, INTS6, JMJD1C, KANSL1,
KANSL1L, KIF18A, KLF12, KLHL7, KLRD1, KMT2E, LATS1, LBR, LCORL, LRRK2, LUC7L3, LYST, MAP3K1, MBD5, MCM9, MDM4, MIB1, MIS18BP1, MKLN1, MLLT11, MSANTD3-TMEFF1, MTATP8P2, MTF2, MTMR9, N4BP2,
N4BP2L2, NIPBL, NOTCH2NLA, NREP, NSD3, NUP160, OGA, OR2A1, OR2A42, OSBPL9, PARP11, PARP8, PBRM1, PCDHB2, PDE4C, PDXDC2P, PELI1, PET117, PEX2, PGAP1, PHF3, PHIP, PIAS1, PIAS2, PITPNB,
PKD1L2, PMS1, PNISR, PPIP5K2, PRR14L, PSPHP1, PTBP2, PTPN4, PTPRC, PTPRZ1, QTMAN, QTRT2, RAB8B, RAD9B, RBL1, RBM12B, RBMX, RBPJ, RCN2, RESF1, REST, REV3L, RFX3, RICTOR, RIF1,
RIPOR2, RLF, RNFT2, RO60, RP1-283E3.4, RP11-231E6.3, RP11-345P4.6, RP11-453N18.1, RP11-474L11.5, RP11-601H16.1, RP11-611O2.3, RPF2, RPS7P3, RSF1, RSRC2, SAMD8, SANBR, SCAF11, SCLT1, SEC24B, SEPTIN14P12, SEPTIN7, SERGEF, SF3B1, SHOC1,
SHPRH, SKA1, SLC12A6, SLC35E2A, SLC39A10, SLFN12L, SLIRP-OT1, SLIT2, SMARCA5, SMARCAD1, SMCHD1, SNCAIP, SOX11, SOX4, SP3, SP4, SRGAP3, SRP9, SRSF10, SSBP2, SSH2, ST8SIA4, STK4, STMN1, STX7,
SUGT1, SYNE2, TAOK1, TCF4, TET1, TET2, TEX35, THAP12P9, TIA1, TIAM2, TLR1, TMEM154, TP53AIP1, TRAPPC8, TRAV6, TRIM59, TSGA13, TUT7, UBE3A, UBR2, UBXN2B, USP47, USP9Y, UTY, VENTX,
VEZF1, VEZT, VPS13C, WASHC4, WDR48, WFDC1, WSB1, XRN1, ZBTB37, ZC3H8, ZFP30, ZFP82, ZNF117, ZNF138, ZNF254, ZNF292, ZNF354C, ZNF37BP, ZNF43, ZNF431, ZNF451, ZNF462, ZNF470, ZNF506, ZNF518A,
ZNF566, ZNF573, ZNF600, ZNF606, ZNF608, ZNF610, ZNF626, ZNF644, ZNF674, ZNF677, ZNF678, ZNF714, ZNF716, ZNF730, ZNF737, ZNF738, ZNF780B, ZNF782, ZNF788P, ZNF808, ZNF813, ZNF91, ZNF962P, ZRANB1
